Gene set: PCDHB16
Species: Homo sapiens
Database: Enrichr library BioPlex 2017
Set type: proteins that physically interact with the named protein or belong to its complex
Resource: http://bioplex.hms.harvard.edu/

Genes (35):
- TAOK2 (TAO kinase 2)
- DEFA5 (defensin alpha 5)
- PCDHB6 (protocadherin beta 6)
- GRAMD1A (GRAM domain containing 1A)
- ITGA6 (integrin subunit alpha 6)
- GAST (gastrin)
- SEMG1 (semenogelin 1)
- SMPD2 (sphingomyelin phosphodiesterase 2)
- SLC12A4 (solute carrier family 12 member 4)
- ATP2A3 (ATPase sarcoplasmic/endoplasmic reticulum Ca2+ transporting 3)
- BTN2A2 (butyrophilin subfamily 2 member A2)
- PDZD8 (PDZ domain containing 8)
- CBX6 (chromobox 6)
- EHD4 (EH domain containing 4)
- C2CD2L (C2CD2 like)
- POMT2 (protein O-mannosyltransferase 2)
- OSBP (oxysterol binding protein)
- ABCA3 (ATP binding cassette subfamily A member 3)
- RETSAT (retinol saturase)
- ATF6 (activating transcription factor 6)
- PCDHGB1 (protocadherin gamma subfamily B, 1)
- PTPRD (protein tyrosine phosphatase receptor type D)
- GAS6 (growth arrest specific 6)
- KCNJ11 (potassium inwardly rectifying channel subfamily J member 11)
- UPK3BL1 (uroplakin 3B like 1)
- PCDHB7 (protocadherin beta 7)
- PCDHB10 (protocadherin beta 10)
- POM121 (POM121 transmembrane nucleoporin)
- KCNT2 (potassium sodium-activated channel subfamily T member 2)
- ST7 (suppression of tumorigenicity 7)
- RPL23 (ribosomal protein L23)
- PTPRF (protein tyrosine phosphatase receptor type F)
- SLC39A11 (solute carrier family 39 member 11)
- MTHFR (methylenetetrahydrofolate reductase)
- PNPLA6 (patatin like domain 6, lysophospholipase)
